AKR1C3 (Homo sapiens): relations recorded in curated interaction databases

AKR1C3 interacts with ABAT (BioGRID) [PMID 35831314]; ACIN1 (IntAct/HPRD) [PMID 16169070]; AGR2 (BioGRID) [PMID 30575818, 31436131]; AKR1C1 (IntAct/BioGRID) [PMID 26186194, 28514442, 33961781]; AKR1C2 (IntAct/BioGRID) [PMID 26186194, 28514442, 33961781, 35831314]; AKR1C4 (IntAct/BioGRID) [PMID 26186194, 28514442, 33961781]; AKR1D1 (IntAct/BioGRID) [PMID 26186194, 28514442, 33961781]; ANXA1 (BioGRID) [PMID 35831314]; BRD4 (BioGRID) [PMID 32416067]; CDK9 (BioGRID) [PMID 26209609]; CMBL (BioGRID) [PMID 35831314]; GATD3 (BioGRID) [PMID 35831314]; HABP4 (BioGRID) [PMID 33961781]; HDAC6 (BioGRID) [PMID 35676659]; HNF1A (BIND) [PMID 14988562]; HNF4A (BIND) [PMID 14988562]; HUNK (IntAct) [PMID 35914814]; IRF9 (HPRD) [PMID 16169070]; ISG15 (BioGRID) [PMID 33024031]; LRIF1 (BioGRID/HPRD) [PMID 16169070]; MAGEA11 (IntAct/BioGRID/HPRD) [PMID 16189514]; MDH1 (BioGRID) [PMID 35831314]; MORF4L1 (BioGRID) [PMID 33961781]; NDUFV1 (BioGRID) [PMID 35831314]; NME2 (BioGRID) [PMID 35831314].
AKR1C3 interacts with NQO1 (BioGRID) [PMID 35831314]; NUDT19 (BioGRID) [PMID 35831314]; PGM1 (BioGRID) [PMID 35831314]; PMM2 (BioGRID) [PMID 35831314]; RAF1 (BioGRID) [PMID 36244648]; RIF1 (IntAct) [PMID 16169070]; SIAH2 (BioGRID) [PMID 26160177]; SRRT (BioGRID) [PMID 33961781]; TPI1 (BioGRID) [PMID 35831314]; TRIM67 (BioGRID) [PMID 36215168]; UBE2W (IntAct/BioGRID/HPRD) [PMID 16169070]; WDR5 (BioGRID) [PMID 33022573]; ZDHHC5 (IntAct) [PMID 31402609]; ZHX1 (IntAct/BioGRID) [PMID 16169070]; ZRANB1 (BioGRID) [PMID 35944360].